# distal portion of axoneme

Organism: Sus scrofa
Source: Gene Ontology annotations
Aspect: cellular component
Evidence codes: IEA electronic annotation

The portion of the axoneme that is close to the tip of the cilium.

Genes annotated directly (1):
- DNAH9 (dynein axonemal heavy chain 9): located in, IEA

Identifier: GO:0120135
Synonyms: distal part of axoneme
Parent terms: is a cellular anatomical structure; part of axoneme
